# AF131215.9

Organism: Homo sapiens
Source: miEAA, NPInter precursor

microRNAs (4):
hsa-mir-210, hsa-mir-24-1, hsa-mir-32, hsa-mir-99a
